PD182663
Homo sapiens, Probes & Drugs

Targets (4):
- FFP: biochemical pActivity 4.7
- MAP2K1 (mitogen-activated protein kinase kinase 1): biochemical pActivity 5.16
- MAPT (microtubule associated protein tau): biochemical pActivity 4.7
- RORC (RAR related orphan receptor C): biochemical pActivity 4.7
